FBXW8 (Homo sapiens): relations recorded in curated interaction databases

FBXW8 interacts with ACP7 (BioGRID) [PMID 31343991]; ACTC1 (BioGRID) [PMID 31343991]; AP2A2 (BioGRID) [PMID 31343991]; ARF1 (IntAct/DIP) [PMID 21572988]; ARHGAP10 (BioGRID) [PMID 31343991]; ARID5B (BioGRID) [PMID 31343991]; ATAD3A (BioGRID) [PMID 31343991]; ATP5F1B (BioGRID) [PMID 31343991]; ATXN2 (BioGRID) [PMID 25790475]; BCL3 (BioGRID) [PMID 20558726]; BRDT (BioGRID) [PMID 31343991]; BTRC (BioGRID) [PMID 21946088, 34478796]; C2orf88 (BioGRID) [PMID 31343991]; CAD (BioGRID) [PMID 31343991]; CALM1 (BioGRID) [PMID 33961781]; CALM2 (BioGRID) [PMID 33961781]; CALM3 (BioGRID) [PMID 33961781]; CASQ2 (IntAct/BioGRID) [PMID 26186194, 28514442, 33961781]; CBR4 (BioGRID) [PMID 31343991]; CCDC8 (IntAct/DIP/BioGRID) [PMID 21572988, 24711643, 31343991]; CCND1 (BioGRID) [PMID 17205132, 18650423]; CCT2 (IntAct/DIP/BioGRID) [PMID 21572988, 33961781, 37689310]; CCT3 (IntAct/DIP/BioGRID) [PMID 21572988, 28514442, 33961781]; CCT5 (BioGRID) [PMID 33961781, 37689310]; CCT6A (IntAct/DIP/BioGRID) [PMID 21572988].
FBXW8 interacts with CCT6B (IntAct/DIP/BioGRID) [PMID 21572988]; CCT7 (IntAct/DIP/BioGRID) [PMID 21572988, 28514442, 33961781]; CETN1 (IntAct/BioGRID) [PMID 28514442]; CNP (BioGRID) [PMID 31343991]; COX11 (BioGRID) [PMID 31343991]; CTBS (BioGRID) [PMID 31343991]; CTRL (BioGRID) [PMID 31343991]; CUL1 (IntAct/DIP/BioGRID) [PMID 17205132, 21145461, 21572988, 21946088, 22268729, 25515538 and 2 more]; CUL2 (IntAct/DIP/BioGRID) [PMID 21572988]; CUL4A (BioGRID) [PMID 17079684, 30945288]; CUL4B (IntAct) [PMID 21145461]; CUL7 (IntAct/DIP/BioGRID/HPRD) [PMID 10531037, 12481031, 16142236, 17205132, 17332328, 17998335 and 7 more]; DDB1 (BioGRID) [PMID 17079684]; DEUP1 (BioGRID) [PMID 31343991]; DGKG (BioGRID) [PMID 33961781]; DIAPH1 (BioGRID) [PMID 31343991]; DISP1 (BioGRID) [PMID 31343991]; DLAT (BioGRID) [PMID 31343991]; DNAJC9 (BioGRID) [PMID 31343991]; DOCK5 (BioGRID) [PMID 31343991]; DSP (BioGRID) [PMID 37689310]; EIF5A2 (BioGRID) [PMID 31343991]; EP300 (BioGRID) [PMID 19297328]; ERLIN1 (BioGRID) [PMID 31343991]; EXOSC9 (BioGRID) [PMID 31343991].
FBXW8 interacts with FAM222A (BioGRID) [PMID 31343991]; FASN (BioGRID) [PMID 31343991]; FBLN5 (BioGRID) [PMID 33961781]; FBXO4 (BioGRID) [PMID 21946088]; FBXW2 (BioGRID) [PMID 21946088]; FER1L4 (BioGRID) [PMID 31343991]; FHOD3 (BioGRID) [PMID 31343991]; FLNA (BioGRID) [PMID 37689310]; G3BP1 (BioGRID) [PMID 31343991]; G3BP2 (BioGRID) [PMID 31343991]; GCC2 (BioGRID) [PMID 31343991]; GLYR1 (BioGRID) [PMID 31343991]; GOLGA3 (BioGRID) [PMID 31343991]; GORASP1 (BioGRID) [PMID 21572988]; GPR135 (BioGRID) [PMID 31343991]; H3-5 (BioGRID) [PMID 31343991]; HSP90AA1 (BioGRID) [PMID 21946088]; HSPA4 (BioGRID) [PMID 21946088]; IRS1 (BioGRID) [PMID 18498745, 23045529, 33854235]; JTB (BIND) [PMID 15070733]; KEAP1 (BioGRID) [PMID 31343991]; KIF14 (BioGRID) [PMID 31343991]; KLHL2 (IntAct/BioGRID) [PMID 28514442, 33961781]; KPNA2 (BioGRID) [PMID 37689310]; KPRP (BioGRID) [PMID 37689310].
FBXW8 interacts with LAMB2 (BioGRID) [PMID 31343991]; LARP4 (BioGRID) [PMID 31343991]; LPIN2 (BioGRID) [PMID 37689310]; LRCH3 (BioGRID) [PMID 31343991]; LRRC53 (BioGRID) [PMID 31343991]; LUZP1 (BioGRID) [PMID 31343991]; MAGEA10 (BioGRID) [PMID 31343991]; MAP2 (BioGRID) [PMID 31343991]; MAP3K7 (BioGRID) [PMID 33962073]; MAP4K1 (BioGRID) [PMID 24362026]; MAPK14 (IntAct/BioGRID) [PMID 26186194, 28514442, 33961781]; MMP9 (BioGRID) [PMID 31343991]; MPO (BioGRID) [PMID 31343991]; MRFAP1 (BioGRID) [PMID 29228602]; MRPL52 (BioGRID) [PMID 31343991]; MRPS14 (BioGRID) [PMID 31343991]; MRPS16 (BioGRID) [PMID 31343991]; MTPAP (BioGRID) [PMID 31343991]; MYC (IntAct/BioGRID) [PMID 17314511]; MYL6 (BioGRID) [PMID 31343991]; NANOG (BioGRID) [PMID 30809310]; NCBP2 (BioGRID) [PMID 31343991]; NFKBIA (BioGRID) [PMID 20558726]; NR5A2 (BioGRID) [PMID 31343991]; OBSL1 (IntAct/DIP/BioGRID) [PMID 21572988, 31343991].
FBXW8 interacts with PCLO (BioGRID) [PMID 31343991]; PCNP (BioGRID) [PMID 31343991]; PDCD5 (IntAct/DIP/BioGRID) [PMID 21572988]; PDCL3 (BioGRID) [PMID 33961781]; PFDN5 (IntAct/DIP/BioGRID) [PMID 21572988]; PFDN6 (BioGRID) [PMID 37689310]; PHLDB2 (BioGRID) [PMID 31343991]; PPP2R2A (BioGRID) [PMID 31343991]; PPP4R1 (BioGRID) [PMID 37689310]; PRKAR1A (BioGRID) [PMID 31343991]; PSMA1 (BioGRID) [PMID 31343991]; PSMB6 (BioGRID) [PMID 31343991]; PSMD3 (BioGRID) [PMID 31343991]; PTPRN2 (BioGRID) [PMID 31343991]; RBBP4 (BioGRID) [PMID 33961781]; RBBP6 (BioGRID) [PMID 31343991]; RBX1 (BioGRID/HPRD) [PMID 12481031, 17205132, 18498745, 31343991, 33504946, 33961781]; REST (BioGRID) [PMID 18354482]; RPL26L1 (BioGRID) [PMID 31343991]; RPUSD3 (BioGRID) [PMID 31343991]; RPUSD4 (BioGRID) [PMID 31343991]; SEMA4D (BioGRID) [PMID 31343991]; SIPA1L2 (BioGRID) [PMID 31343991]; SKP1 (BIND/IntAct/DIP/BioGRID/HPRD) [PMID 10531037, 12481031, 15070733, 17205132, 18498745, 20596027 and 8 more]; SKP2 (BioGRID) [PMID 21946088].
FBXW8 interacts with SNRNP40 (BioGRID) [PMID 31343991]; SNX33 (BioGRID) [PMID 33961781]; SPMAP1 (BioGRID) [PMID 31343991]; SPRED2 (BioGRID) [PMID 31343991]; STK11 (BioGRID) [PMID 33961781]; TBC1D3 (BioGRID) [PMID 23029530]; TCP1 (BioGRID) [PMID 21946088]; TMPO (BioGRID) [PMID 31343991]; TP53 (IntAct/BioGRID) [PMID 22653443, 25609649, 31152661, 34591612, 34591642]; TRIB1 (BioGRID) [PMID 34478796]; TRIP13 (IntAct/DIP/BioGRID) [PMID 21572988]; TTBK1 (BioGRID) [PMID 31343991]; TTC29 (IntAct/BioGRID) [PMID 26186194, 28514442, 33961781]; TTC9C (BioGRID) [PMID 33961781]; TWF1 (BioGRID) [PMID 31343991]; UBE2D3 (BioGRID) [PMID 17205132]; UGT2B17 (BioGRID) [PMID 31343991]; UTP23 (BioGRID) [PMID 33961781]; VBP1 (IntAct/DIP/BioGRID) [PMID 21572988]; VWA7 (BioGRID) [PMID 31343991]; XPO1 (BioGRID) [PMID 26673895]; YTHDC1 (BioGRID) [PMID 31343991]; YWHAQ (BioGRID) [PMID 31343991]; ZC2HC1C (BioGRID) [PMID 33961781]; ZDHHC15 (BioGRID) [PMID 31343991].
FBXW8 interacts with ZFC3H1 (IntAct/BioGRID) [PMID 28514442, 33961781]; ZKSCAN8 (BioGRID) [PMID 33961781]; ZNF263 (IntAct/BioGRID) [PMID 28514442, 33961781]; ZNF408 (IntAct/BioGRID) [PMID 28514442, 33961781]; ZNF669 (IntAct/BioGRID) [PMID 28514442, 33961781].
FBXW8 is in a complex with CCDC8 (CORUM) [PMID 24793695]; CUL1 (IntAct) [PMID 14681455, 15520277, 34445249, 34478796, 35982156]; CUL7 (IntAct/CORUM) [PMID 12481031, 14681455, 15520277, 24793695, 34445249, 34478796 and 1 more]; CUL9 (CORUM) [PMID 24793695]; GLMN (CORUM) [PMID 12904573]; OBSL1 (CORUM) [PMID 24793695]; RBX1 (IntAct/CORUM) [PMID 12481031, 12904573, 14681455, 15520277, 24793695, 34445249 and 2 more]; SKP1 (IntAct/CORUM) [PMID 12481031, 12904573, 14681455, 15520277, 34445249, 34478796 and 1 more]; TP53 (CORUM) [PMID 24793695].